Organism: Homo sapiens
Source: miEAA, GO Annotations indirect mature

microRNAs (2):
- hsa-miR-100-5p
- hsa-miR-98-5p

microRNA set: dolichol kinase activity (GO:0004168)
